# Pierpont syndrome

Organism: Xenopus tropicalis
Source: Alliance of Genome Resources disease annotations
Evidence codes: IEA electronic annotation

An autosomal dominant intellectual developmental disorder that is characterized by distinctive facial characteristics, especially when smiling, plantar fat pads, and other limb anomalies and that has material basis in heterozygous mutation in the TBL1XR1 gene on chromosome 3q26.

Associated genes (1):
- tbl1xr1 (transducin (beta)-like 1 X-linked receptor 1): implicated via orthology, IEA based on TBL1XR1 (Hsa), Tbl1xr1 (Mmu)

Identifier: DOID:0081362
Synonyms: Plantar lipomatosis-facial dysmorphism-developmental delay syndrome; Plantar lipomatosis, unusual facies, and developmental delay; Plantar lipomatosis-unusual facies-developmental delay syndrome; PRPTS
Parent terms: is a autosomal dominant intellectual developmental disorder; is a syndrome; is a lipomatosis; is a Facies; is a Developmental Disabilities
